# P7.p male

Organism: Caenorhabditis elegans
Source: Alliance of Genome Resources curated wild-type expression

Genes expressed here (4):
- lin-39 (Homeobox protein lin-39): (Nematoda Life Stage, in situ reporter) PMID:8101474
- lin-17 (Frizzled-4): (Nematoda Life Stage, in situ reporter) PMID:16631156
- mab-5 (Homeobox protein mab-5): (Nematoda Life Stage, immunohistochemistry) PMID:8103754
- ref-2 (Zinc finger transcription factor ref-2): (Nematoda Life Stage, immunohistochemistry) PMID:12091304

Identifier: WBbt:0008128
Parent terms: is a P7.p; is a hyp7 precursor cell
